Organism: Sus scrofa
Source: Gene Ontology annotations
Aspect: molecular function
Evidence codes: IBA biological aspect of ancestor; IEA electronic annotation

Genes annotated directly (1):
- CRHR1 (corticotropin releasing hormone receptor 1): enables, IBA; IEA

GO term: corticotrophin-releasing factor receptor activity
Combining with the corticotrophin-releasing factor family of ligands, including the urocortins, to initiate a change in cell activity.
Identifier: GO:0015056
Parent terms: is a G protein-coupled receptor activity
